Organism: Homo sapiens
Source: miEAA, NPInter precursor

microRNAs (1):
hsa-mir-196a-2

microRNA set: INTS10
